GO term: filopodium tip
Species: Gallus gallus
Database: Gene Ontology annotations
Description: The end of a filopodium distal to the body of the cell.
Identifier: GO:0032433
Parent terms: is a cellular anatomical structure; part of filopodium
Aspect: cellular component
Evidence codes: IBA biological aspect of ancestor; IEA electronic annotation; ISS sequence or structural similarity

Genes annotated directly (4):
- VIL1 (villin 1): located in, IEA; ISS
- MYO3B (myosin IIIB): is active in, IBA | located in, IEA
- MYO3A (myosin IIIA): is active in, IBA | located in, IEA
- ABITRAM (actin binding transcription modulator): is active in, IBA | located in, ISS

Genes annotated directly: located in, IEA (7):
A0A8V0XW03, CIB1, EPHB1, FMR1, FZD3, OSBPL3, UBE2K
